Organism: Caenorhabditis elegans
Source: WormEnrichr library Coexpression Predicted GO Molecular Function 2018
Set type: genes predicted for the term from their co-expression with genes already linked to it

Genes (101):
- elpc-1 (Elongator complex protein 1)
- zyg-9 (Zygote defective protein 9)
- rpc-1 (DNA-directed RNA polymerase subunit)
- mtk-1 (Protein kinase domain-containing protein)
- cep-1 (Transcription factor cep-1)
- imb-2 (Importin N-terminal domain-containing protein)
- smgl-2 (ATP-dependent RNA helicase DHX34)
- rrf-3 (RNA-directed RNA polymerase)
- spd-2 (Spindle-defective protein 2)
- rpa-1 (putative replication factor A 73 kDa subunit)
- let-363 (Target of rapamycin homolog)
- glh-3 (ATP-dependent RNA helicase glh-3)
- mog-7 (GCF C-terminal domain-containing protein)
- toe-1 (HEAT repeat-containing protein 1 homolog)
- dog-1 (Helicase ATP-binding domain-containing protein)
- rcq-5 (ATP-dependent DNA helicase)
- mut-7 (Exonuclease mut-7)
- cyk-4 (Rac GTPase-activating protein 1)
- prp-8 (Pre-mRNA-splicing factor 8 homolog)
- cpsf-1 (Cleavage/polyadenylation specificity factor A subunit C-terminal domain-containing protein;putative cleavage and polyadenylation specificity factor subunit 1)
- pole-1 (DNA polymerase epsilon catalytic subunit)
- msh-2 (DNA mismatch repair proteins mutS family domain-containing protein)
- mog-1 (putative pre-mRNA-splicing factor ATP-dependent RNA helicase mog-1)
- ego-1 (RNA-directed RNA polymerase)
- fcd-2 (FANCD2)
- pold-1 (DNA polymerase delta catalytic subunit)
- rha-1 (ATP-dependent RNA helicase A;RNA helicase)
- rfc-1 (Replication factor C subunit 1)
- athp-2 (Bromodomain adjacent to zinc finger domain protein 1A)
- rtel-1 (Regulator of telomere elongation helicase 1 homolog)
- ani-1 (Anillin-like protein 1)
- rad-50 (DNA repair protein rad-50;Zinc-hook domain-containing protein)
- T16G12.6 (Exportin-T)
- npp-14 (Nuclear pore complex protein 14)
- ubr-4 (UBR-type domain-containing protein)
- tim-1 (Protein timeless homolog)
- imb-3 (Importin N-terminal domain-containing protein)
- parg-1 (Poly(ADP-ribose) glycohydrolase 1;poly(ADP-ribose) glycohydrolase)
- knl-1 (Outer kinetochore KNL1 complex subunit knl-1)
- drh-3 (Helicase ATP-binding domain-containing protein)
- hira-1 (Protein HIRA;Protein HIRA-like C-terminal domain-containing protein)
- pash-1 (DRBM domain-containing protein)
- eri-1 (3'-5' exonuclease eri-1)
- wrn-1 (ATP-dependent helicase wrn-1)
- nfi-1 (Nuclear factor I family protein)
- icp-1 (Inner centromere protein ARK-binding domain-containing protein)
- pig-1 (Maternal embryonic leucine zipper kinase)
- rrf-1 (RNA-directed RNA polymerase)
- lin-35 (Retinoblastoma-like protein homolog lin-35)
- cacn-1 (Splicing factor Cactin)
- polq-1 (DNA polymerase theta)
- F55A11.4 (EF-hand domain-containing protein)
- him-1 (Structural maintenance of chromosomes protein 1)
- sin-3 (Paired amphipathic helix protein sin-3)
- mtr-4 (mRNA transport homolog 4)
- plk-1 (Serine/threonine-protein kinase plk-1)
- met-2 (Histone-lysine N-methyltransferase met-2)
- lex-1 (Tat-binding homolog 7)
- xpg-1 (XPG (Xeroderma Pigmentosum group G) DNA repair gene homolog)
- let-716 (rRNA biogenesis protein RRP5)
- klp-19 (Kinesin-like protein klp-19)
- ythc-2 (putative ATP-dependent RNA helicase spindle-E)
- swsn-2.2 (SWI/SNF chromatin-remodeling accessory subunit 2)
- fnci-1 (FANCI helical domain-containing protein)
- apc-17 (Anaphase-promoting complex subunit 1)
- ctr-9 (RNA polymerase-associated protein CTR9)
- scc-3 (Cohesin subunit scc-3)
- mes-4 (Histone-lysine N-methyltransferase mes-4)
- nmy-2 (Myosin-11)
- cku-70 (Ku domain-containing protein)
- dna-2 (DNA replication ATP-dependent helicase/nuclease DNA2)
- cdk-11.1 (Cyclin-dependent kinase 11.1)
- drp-1 (Dynamin-1-like protein drp-1)
- trr-1 (Transcription-associated protein 1)
- teg-4 (Splicing factor 3B subunit 3)
- gcn-2 (Eukaryotic translation initiation factor 2-alpha kinase gcn-2)
- rgr-1 (Mediator of RNA polymerase II transcription subunit 14)
- ipla-3 (Phospholipase A(2);phospholipase A2)
- dhc-1 (Dynein heavy chain, cytoplasmic)
- sftb-1 (Splicing factor 3B subunit 1 domain-containing protein)
- scc-1 (Sister chromatid cohesion protein 1)
- msh-6 (DNA mismatch repair protein)
- bmk-1 (Kinesin-like protein)
- atl-1 (Serine/threonine-protein kinase ATR;non-specific serine/threonine protein kinase)
- ZK632.2 (uncharacterized protein)
- dcr-1 (Death-promoting deoxyribonuclease)
- atm-1 (Serine/threonine-protein kinase ATM)
- apc-1 (Anaphase-promoting complex subunit 1)
- msh-5 (MutS protein homolog 5)
- zen-4 (Kinesin-like protein)
- fan-1 (Fanconi-associated nuclease;Fanconi-associated nuclease 1 homolog)
- rcor-1 (REST corepressor rcor-1)
- sep-1 (Separin homolog sep-1)
- rpb-2 (DNA-directed RNA polymerase II subunit RPB2)
- taf-1 (Bromo domain-containing protein;Transcription initiation factor TFIID subunit 1)
- thoc-2 (THO complex subunit 2)
- mre-11 (Double-strand break repair protein mre-11)
- glp-1 (glp-1/Notch intracellular domain)
- npp-10 (Nuclear pore complex protein Nup98)
- mcm-10 (Protein MCM10 homolog)
- H35B03.2 (Ribonuclease P protein subunit p30)

Gene set: 3'-5' RNA helicase activity (GO:0034458)
